Organism: Homo sapiens
Source: DisGeNET, all sources
Class: Congenital Abnormality

Score 0.1 to 0.3 (32):
ARVCF CHRM3 COMT NR5A1 GP1BB KMT2A RAD21 RARB RREB1 SALL1 SOX9 SRY TBX1 TBX3 HIRA UFD1 SMC1A SMC3 BMP15 SEC24C SF3B4 LARS2 NIPBL DACT1 MKS1
SETD5 HDAC8 STRA6 GREB1L TICRR JMJD1C KIF7

Score below 0.1, mostly text-mined (3):
FN1 PC HNF1B

Disease: Uterine Anomalies
UMLS: C0266383
